Organism: Homo sapiens
Source: GTRD 20.06 (part 7 of 7)
Method: at least one ChIP-seq meta-cluster of the factor in the promoter, -1000 to +100 bp from the transcription start site

Bound genes, continued:
SOX10, NAPB, RWDD1, CROCCP3, ENSG00000166848, RBBP7, TTC7B, CENPQ, MYO18A, ENSG00000198948, PIK3IP1, PTBP1, KBTBD6, LOC124900193, GMPR, AC098859.2, LOC105370645, CYYR1-AS1, MIR3131, BRWD1, NUP93-DT, FRY, ENSG00000237540, AP000769.2, SPTLC3,
MYC, DENND6A, MEAF6, ELP4, ATAD5, HSD17B8, PCF11, ATP5MG, ZDHHC1P1, SLC16A1, WDFY4, DRD3, VCAN, ENSG00000270332, SDHAF1, TMEM41A, ENSG00000252139, CFAP69, ATXN7L3-AS1, IZUMO4, MACROH2A1, ENSG00000229401, MRPL33, H4C12, LMBR1,
ENSG00000243044, ENSG00000253261, HTR7P1, AC004839.2, SDC1, ZNF266, SNORD101, Z97198.1, ATP5PB, AC131391.1, GOLGA5, H2BP7, RAB11FIP1, ERLEC1, RNU1-132P, SESN2, BICRAL, ENSG00000267203, PRELID3A, KIAA0040, MICA, U2SURP, LAPTM4A, ENSG00000280053, RPN1,
NPRL2, RPS6KA2-IT1, CPNE3, UCP2, RAD23B, MRPL12, FBXL6, UBTD2, ENSG00000231881, CES1, MEIOB, MPHOSPH8, LRRC8B, SLC27A2, KRTAP5-9, G3BP2, TRPC4AP, LINC01871, LHPP, ZNF277, PECR, LINC01946, ENSG00000105694, NDUFA11, PHC1,
AL390778.2, NARS2, PPP1CA, USP34, SLC39A1, AL513314.1, PRKCQ-AS1, ENSG00000257839, LINC01910, ZNF440, SLC39A6, PRLR, GKAP1, SDAD1, FBL, UNC80, IGFLR1, SERPINA6, PHYHD1, UTP20, SHD, TRIM44, ENSG00000231747, ENSG00000224680, ID1,
CHRNB1, DDX19A, DDX11, LTB4R, SPAG9, CDK6, FAM222A, EFNA4, KRT16, SSBP4, ENSG00000254223, ENSG00000231566, CARHSP1, AIF1, SPRY2, WDR17, ACAT2, AC005740.4, RBMX2, ENSG00000231703, XRRA1, AC004771.3, WDFY2, CSF1, NDUFV1,
RAB28, NFKB1, CCDC59, ENSG00000214301, CPLX3, MYO5A, AL034428.1, SLC38A9, ZMAT1, SEPTIN10, GPR68, SKIDA1, ZFP3-DT, MT-TF, GUSBP1, MIR1284, RBM5, HMG20A, LMAN1L, LACC1, FMNL2, SART3, MT-TS2, DPY19L2P3, SNORD113-8,
AC105020.6, AC079171.1, MRPS30, DTX1, DNAJC9, HSPA1A, LDLRAD4, ANKRD20A11P, TICAM1, ENSG00000277199, MIR5695, CCT7, SP110, DNAJC27, AC018761.2, CORO7-PAM16, ZSCAN18, ENSG00000230834, SLC45A4, C2CD3, RN7SL328P, AC133961.1, TGFBI, OXSM, LOC124907725,
EPN1, RAB3D, LRRC8E, PNPLA2, ATP5MC2, APOBR, ENSG00000241143, FKTN, PLK1, LYPD1, NLRP1, RNU1-76P, VPS13C, RAB11B-AS1, SNX10, TMCC2, CEBPA-DT, SLC5A3, TTK, MIR186, MCFD2, PLK2, MRPS34, AC091917.1, GPRACR,
EIF5, ENSG00000232559, MIR6871, ENSG00000262352, LPIN2, SRCIN1, SACK1A, AL592166.1, CFAP221, MIS18BP1, BAZ2A, WDR62, RCC1, MTMR12, RN7SL824P, ZNF833P, EIF3E, ADAMTS1, EPDR1, ENSG00000231187, REL, ENSG00000227946, MIR378D2HG, CROCCP2, AC139530.1,
ENSG00000272524, HOXB3, GRIP2, SMOC1, CMC2, CCDC136, MED26, ENSG00000279441, ENSG00000171714, RPL27AP2, KDF1, TUT4, ZNF557, RFX1, BRWD3, LNPEP, ZSCAN23, LINC02615, AC073314.1, NEFL, RPL23AP7, CPSF6, G3BP1, PCDH19, ZFP1,
ENSG00000225138, EIF4E1B, NINJ2-AS1, MIR3680-2, ENSG00000214289, RDH10-AS1, LINC01402, SYNE2, PRR5, EDRF1, KMT5A, DZIP1, AC010336.1, DNAJC10, FRG1HP, ATG16L1, LINC01990, EEF1E1, LINC02268, TESMIN, LIG4, ST8SIA5-DT, CSTPP1, ST6GALNAC6-1, POU2F1,
NKRF, YTHDF2, AL645941.1, FAN1, AC008875.1, HPCAL4, ENSG00000276116, PRRT2, LDC1P, AC005632.3, BTBD2, LINC02226, NAXD, RPL7AP12, USP38, ADAMTSL5, CTXN2, TRIAP1, RASSF9, ENSG00000254635, ENSG00000245059, SLC43A3, NRP1, ENSG00000231294, LOC124903629,
ENSG00000259167, PCBP1, ENSG00000267375, ZNF510, TMEM268, ZNF767P, CEMIP2, SUCLG1, CLDN12, ENSG00000226747, THEM4, SDR39U1, ATP1A1-AS1, ENSG00000231793, PARM1, YIPF5, RPL26P29, ARFGAP3, ENSG00000271857, ENSG00000256972, KCNK12, ENSG00000231584, STAG1-DT, RNA5SP448, PSMD12P1,
BAIAP2, BIRC2, TGOLN2, MRPL3, AMBRA1, NFKBIA, LOC729732, ENSG00000271335, ABHD13, AL353681.1, ENSG00000227790, APOM, PHACTR4, ENSG00000263370, ZNF263, ENSG00000250620, PLIN2, INSIG1-DT, HARBI1, SHPK, FLVCR2, RBM19, TMPPE, TTC36-AS1, CSNK1D,
GIPC1, MIR6769A, TPX2, SCD5, UBE2Q1, LOC101928389, KCNB1, INPP5D, SLC7A2, ZNF620, ENSG00000282728, LINC02175, HTRA1, EEF1A1, AC008667.1, LRRC2, ARMC10, IQSEC1, SERPINI1, ANKRD13C-DT, CTU1, ACBD5, ACAD10, SMIM29-AS1, SERPINB8,
TSHZ2, SWI5, RPH3AL-AS1, KCNIP2, ENSG00000269859, EPHA10, GABARAPL1, ENSG00000279946, SNRK, LINC01523, CYP1B1-AS1, ENSG00000253133, ADPRH, DRC11L, RUSF1-DT, GGTLC1, INTS15, CCPG1, LINC01270, ETFDH, ZBTB11, TAB3, EHD4, COMMD4, TLCD4,
ZNF561-AS1, AC099509.2, IFT57, AC005392.3, TGFBR2, NMRK1, CTNNA1-AS1, ZNF709, SLAMF8, FKBP1C, OLFM1, CLPP, ENSG00000253465, ENSG00000274170, SLC60A1, GTF2F1, ID2, AP003119.1, CLCC1, CCDC112, CYP39A1, CCDC28B, UBE2Q2P2, ZNF428, ENSG00000258446,
CCDC122, ENSG00000267146, PTCD2, PNCK, RPL35AP, AP1S3, IRF1, LINC00536, STING1, PIAS2, SCRIB, ASCC2, AP006623.1, TRAPPC3L, GLRB, MIR155HG, ENSG00000270149, CDYL-AS1, ARK2C, TMCO4, GRM7, PROX1, ORMDL2, LAMTOR5-AS1, SLC7A1,
RPL23AP5, PCTP, ENSG00000258373, LRRC41, ZC3H3, PCDHAC1, ENSG00000282968, PDE4A, CSGALNACT2-DT, DHRS1, ENSG00000261423, WWOX, AC124067.4, AC011468.5, RNF24, NTAQ1, ENKUR, TRIT1, LINC01411, IGF1R, NT5DC3, ENSG00000225205, AC025437.3, LOC124904974, ENSG00000267599,
ENSG00000259753, ENSG00000283143, ENSG00000262772, PLA2G12A, NPDC1, EIF4EBP3, MARCHF9, CCDC71L, ZBTB4, ENSG00000183148, PKMYT1, PRMT1, SNORA24, AXL, EXOSC10, PDK1, PCDH8, PRR12, RNA5SP212, ACSM3, POLR3K, AC025754.1, ZNF628, VIPR1, CHMP2A,
LINC00862, OR51E1, ODAPH, JAML, SNORD23, KBTBD6-DT, FAXDC2, ENSG00000278948, EPS15, PRKACB, ERCC1, GDI2, ATP6V0E1, DAAM2-AS1, FOXA1, ENSG00000275693, STXBP5L, ENSG00000220908, SMC5, RANBP2, ENSG00000248532, TUBGCP5, HDDC3, MED1, SH3D19,
LINC00680, PI16, PPFIA1, LIPT2-AS1, PTAR1, ZNF8-DT, TCTN2, AP002360.2, MOCS1, RCN3, CRYL1, AC011498.3, TMEM70, ID3, THSD1, SKA3, CLDN4, MARCHF10-AS1, SMC2, GEMIN2, SPATA33, LINC00112, NOTCH2NLA, GPR176, TEX47,
LAMB3, LOC124900183, SYNJ2BP, LINC02724, ENSG00000217643, PTPRN2, RECQL4, TRAV14DV4, COL19A1, POU6F1, CADM4, FCGRT, LOC124906380, CENPX, HS3ST1, HDAC6, EIF1AXP2, GARRE1, AP000345.2, HOXC9, ENSG00000228393, RAX2, FANCD2, PCDH20, SUN1,
METTL17, FOSB, MIR4757, ENSG00000272523, RASIP1, PPP2CA, ZNF763, LRRN4, AC007938.1, NXF1, ENSG00000236658, TMEM243, GPR160, EVI5L, CNTNAP5, AUP1, Z99943.1, ZSCAN31, WWTR1, RTEL1-TNFRSF6B, MPP7, KLHDC7A, ATG5, SEC22A, CHPF2,
KRTAP20-1, GRTP1-AS1, ASF1A, RBIS, MARS2, C12orf57, LOC101929270, SNORD27, UTP15, METTL3, TCF24, ZNF529, ASPHD1, ENSG00000277577, RAB18, PDE4D-AS1, ADNP2, PLEKHH2, ETNK1-DT, ENSG00000232848, RAC1, ANKRD31, KRTAP10-9, TARBP2, FAM86JP,
NLRX1, SEL1L2, PAQR3, AP001439.1, LINC00869, GSR, ENSG00000280139, LZTFL1, FAM66C, COPB1, IFI6, PLXDC1, GCAT, TRABD, ATG101, LINC03016, ENSG00000227813, SULT2B1, ENSG00000230375, IL7, GNAZ, GPKOW, SEH1L, AC090164.2, FERRY3,
AC087752.3, ZNF397, BAIAP3, MTCH2, TMEM200B, AC104564.3, ACAA1, CDKL2, PSAT1, AP001046.1, ENSG00000250299, WIPI1, PSMD8, MYH7B, ZNF26, MRPS18C, Z82244.2, ENSG00000282206, ENSG00000248092, ENSG00000250330, FAM110A, VRK3, AC091965.1, ZNF573, ENSG00000269954,
BLOC1S4, TNFSF4, EDC4, AC025576.1, PRSS16, FAUP4, KCTD2, TADA1, NOC2L, AC114271.1, ENSG00000279300, TUBG2, LITAF, POMT1, ENSG00000260774, IRF9, WDR35-DT, SLC9A3, C1orf52, PSMG1, RPS4XP12, ENSG00000227160, TIPE1, TP53RK, FBXO47,
RNF166, PMP22, B3GNT8, SPRY1, MTCO1P51, CHDH, ENSG00000232298, GLUL, BMPER, ZSCAN2, CACNB4, ENSG00000256350, SLC31A1, CHPF, PDE8A, PRMT9, GLT1D1, FZD1, SMG9, ATP9B, ZNF142, VPS45, HADHB, TMEM205, ENSG00000261439,
SH3BP5L, EDNRA, PROSER2-AS1, PEX11B, EIF2S3, FAHD2A, CCL22, ENSG00000259140, COLQ, ENSG00000223485, ENSG00000175779, ARHGAP25, CNTN2, TMX2, NEUROG2, ENSG00000278874, HYAL4, DYNC1LI1, HAPSTR1, SOCS7, ALG1, LOC101927993, CXorf58, GMFG, ENSG00000260806,
CCDC102A, AC006511.4, PCDHB13, ENSG00000279146, NTRK3, MIR182, SIPA1L3, RN7SKP175, AL132712.1, KRTAP5-AS1, DOK3, VLDLR-AS1, SYNJ2, HSPA9, ADAM22, VAT1, RSAD1, DUSP8, LRP6, HMGN5, PLAAT4, REV1, ENSG00000262633, FRAS1, DNAJB6,
AFG2A, PPP1R42, MAP3K7CL, AJ003147.2, AQP5-AS1, ENSG00000231920, CABIN1, FAM117A, AC084018.2, EXOC1L, SLFN12, AL121845.4, AP001189.5, NME6, HSF2, TTC23L-AS1, IL12A-AS1, FN1, FBXO43, ENSG00000223473, WRAP53, GALK1, SPTBN2, ARFGEF2, AATBC,
STK26, MAP3K2-DT, LRTM1, ACVR2B, ENSG00000225850, RNU6-163P, APOLD1, CNOT2, JCHAIN, NFATC2, ENSG00000226515, RPL17-C18orf32, FOXO1, PSMA2, DDIT4, ENSG00000237138, LINC00587, EPB41, FUNDC2, TM9SF3, ADISSP, ANKRD9, MMAB, ITGB7, FA2H,
SCARB1, ANP32B, AL513320.1, TXNRD3, LHFPL2, CYB5D1, AL358790.1, SEMA3D, AC145207.7, MRPL47, ENSG00000279128, TMEM147-AS1, LIMD1, TIMM9, DLGAP5, RPL31, TRABD-AS1, DENND10, TUBA4A, SETD2, ENSG00000248101, AL035420.3, RFESD, ENSG00000250910, CFP,
PHOSPHO1, ENSG00000220745, PTPN14, TMEM41B, RNU6-7, ENSG00000259060, RAB7A, GPSM3, RNA5SP208, CCDC102B, TDRD10, NAA15, ANK2, CCDC120, AL022313.2, TCEAL3, CCT8P1, RPL10A, AEBP2, ENSG00000261029, C10orf143, TFRC, PTK2B, LHX9, RHBG,
CCNH, CDC6, IER5L, PIWIL4, CHMP3-AS1, VAMP8, DDX19A-DT, VAPA, RHBDF1, DOCK1, TRIP10, RABAC1, Z98752.4, HDDC2, CLEC16A, C1GALT1, EMILIN2, ENSG00000220804, SPECC1-DT, FAM193B, HOXD8, MT2A, BBLN, SUMO3, AVPR1B,
PMFBP1, MADCAM1, ALPK2-AS1, C7orf57, AC147067.1, PPP3CB, AP001619.1, DNAJB1, VIPR2, ENSG00000270607, CST5, CLPSL2, AL365295.1, GSTA5, PRDX1, GNS, ENSG00000259079, RPL9P3, SPRYD4, ENSG00000269896, SIPA1L1, NABP2, TIGD5, MRPL41, SLC36A4,
SNX12, EML2, ENSG00000231265, SRRM3, LRCH3, CSTP1, CCDC80, ENSG00000272693, GTF2H3, DNAJB5-DT, CHP1, LMBRD2, ENSG00000258690, LONP2, PSMG3, MESP2, DR1, TMEM147, ENSG00000181135, TBCK, PTPN13, SELPLG, ITGBL1, MTO1, RNVU1-6,
HLA-F-AS1, SPN, HM13, ATG4D, DNAH10, RNA5SP394, CCDC78, CD300LF, ENSG00000253695, MCM10, ENSG00000254860, NOVA1-DT, BDP1, ENSG00000144455, ENSG00000279155, NPM3, MYOM2, ENSG00000267280, SPART, CDCA7L, LINC02026, SPA17, AC025287.2, BLOC1S2, TRAFD1,
PBRM1, RNA5SP179, KLHL8, TMEM161B, TMEM250, FOXRED2, ENSG00000151067, NPTX2, FNIP1, DBNDD1, MAGI2, ENSG00000278754, AL358472.4, ORAI2, PLEKHN1, ENSG00000254966, C8G, SLC25A4, ISCA1, PITPNC1, VWA8, IL4I1, FPGS, FXN, ANGPTL6,
EEF2K, FJX1, CRPPA, PIAS3, AL158211.3, LIMD2, C21orf58, ENSG00000230593, RBFA, DSP, SP1, MIR4287, CTTNBP2NL, PSD3, RNF141, USP18, GOPC, LOC124902923, MCCC2, ENSG00000250562, GID4, LINC02550, IDI1, TTC4, ENSG00000257624,
USP14, CD48, ENSG00000233275, FAAP20, TNFSF8, ACAP1, FKBP7, PCSK5, PACRG, TSTD2, AL157813.1, RFX2, DUSP3, ZDHHC17, TRNAU1AP, TMEM25, ANKRD49, PPME1, RBM12B, TMEM170B, LYRM1, TSPAN10, TANGO2, MTRES1, ENSG00000176659,
ZNF700, AC073263.2, CLEC17A, DLGAP4-AS1, ZMYND19, RBFOX3, ENSG00000257683, ENSG00000258653, RPS6P12, MLC1, ENSG00000225720, ENSG00000244560, FAM228B, ENSG00000234233, CD79B, CNN2, SYNGAP1, HHATL, AC068473.5, TMEM87B, RN7SL385P, STIM2, ENSG00000277782, KIAA1614-AS1, KRT80,
LY6G6D, MTCL1, TSC22D3, ARHGDIB, SLIT3, AC010654.1, ZNF839, PACRGL, ENSG00000241098, ENSG00000188707, TOR1A, EIF5A2, NPPA, CRIP2, NBEA, RUBCNL, KPNA6, ZNF207, ENSG00000273217, CUTA, SLC28A2-AS1, LPAR6, ZNF785, AC027682.6, G2E3,
NCF2, SLC4A2, SLC35F6, VNN2, RPL15P20, LOC124903956, C15orf40, SMYD5, PIK3R4, EXOSC1, CDK5R1, UBE2Q2, LILRB1, LPAL2, ENSG00000217801, FNTB, PDK3, NICN1, NDUFAF6, CYP2E1, AC138123.1, MAP3K21, GPR156, TENM2, AGTPBP1,
CDC25C, ZKSCAN4, TDRD3, ITPR1, RAD21, CCDC134, ATP6V1G2-DDX39B, XXYLT1, ZNF646, SERTAD3, ZNF699, ENSG00000277986, SLC8A1, RNU12, LOC101928796, ENSG00000228293, PACSIN3, CIBAR1, ITPR2, FASLG, AC105206.1, TBC1D30, RRP9, ENSG00000251151, RMND5B,
P2RX5, MIR1915, DLGAP3, ARTN, PDE4B, RASSF2, AC104233.1, RPL10, GPRC5B, ABLIM3, RBM22, SLC17A7, ENSG00000283590, FAM193A, ENSG00000233483, AK3, SLC25A45, AL049871.1, SYNPO, LMX1B-DT, CBLL1, ITGB1BP1, LOC101928009, ENSG00000278334, PPP1CB,
KMT2C, MAP6, LOC105371046, NFIA-AS1, ENSG00000259171, LOC124904613, SNORD12C, ZNF561, ANO3, SAMD15, ZNF862, ZBTB46, EPM2A, ZNF780B, APCDD1, NTPCR, CCDC121, ENSG00000213888, SRPX2, UHRF2, LINC03052, ANKH, MYO1D, ENSG00000170647, KIF1C,
ENSG00000266955, MTPN, JUN, AMBP, AC017048.3, AC023051.1, CDK12, NIP7, MAPKAPK2, FUBP1, IAH1, LOC124900558, NDUFAF5, ENSG00000228481, NDUFB9, GEM, AC064853.1, ENSG00000221857, LOC124904522, C3orf49, GMPR2, ENSG00000272896, PUM1, SLC27A6, NNMT,
TOM1L1, SLC5A1, PICART1, AREG, ENSG00000240489, AC079834.2, CYB5B, GADL1, AL442128.2, ITGA3, AL359710.1, PDCD4, FAM163B, IMPG1, LOC101926908, LIMA1, CLIP1, LGI1, CNOT6, METTL8, AC015853.2, ZHX2, HTATSF1, HMG20B, LY75-CD302,
PTPN7, AC104316.2, FAR2P4, ST3GAL2, PDGFRA, CC2D1B, RN7SKP134, ZNF641, ATL2, CMTM2, SNORA13, PCDHGA11, SH3BGRL3, LENG9, AVL9, GLI3, AFTPH, FBXL3, GFPT2, ASIC1, EMB, ENSG00000253869, ENSG00000244627, SYNE1-AS1, ECM1,
IL13RA2, CHML, EPHA2, ENSG00000251301, AC004825.2, HOXB5, PARP2, FAM168A, LINC01210, ENSG00000242759, ACADVL, CIDECP1, KLHL21, GNG7, AC103952.1, PNMA1, TSEN2, RAPGEF6, KCNIP2-AS1, HSBP1L1, MAIP1, SPOCK3, OSTN, ZNF692, AF129408.1,
SRSF7, MDH2, ENSG00000225510, BRF2, AKAP10, RRS1-DT, DHRS4L2, MKI67, CCNB1, GRSF1, SUGT1P4-STRA6LP, SEL1L3, MTCYBP3, MAD2L2, ZNF22-AS1, CARNS1, LOC102724877, RNASEH1, FRMPD2, MMP26, CD44-DT, GZMA, GDPGP1, ENSG00000280683, TAF6,
TMEM260, ENSG00000259699, LINC03034, AC005342.1, IGHV1-69D, MRPL10, COQ8A, MIR4512, WNT10A, PPP1R2B, TARID, LDLRAD3, CCRL2, AC010280.1, ZNF337, BEND3, SEMA4C, ENSG00000267654, MIR5194, WNT2B, ENSG00000250654, ODC1, OTUD6B-AS1, GALNS, CST9,
RPL22L1, ENSG00000279454, LINC02985, ARID5B, CELSR3, DENND6A-DT, SLC35B4, PLXND1, SCARNA2, ENSG00000267598, MTREX, ENSG00000282995, MYD88, TMX4, PLXNC1-AS1, LOC100128093, AKT1, ENSG00000283586, PET117, PARP4, RAD1, NOL4L, ENSG00000227589, ENSG00000227110, HCFC1,
HSD11B2, MIR210, TOMM22, PIKFYVE, RNU1-19P, HSD17B12, LINC00028, H4C8, PPP1R15B, CDR2-DT, LOC124903372, GXYLT1, EIF4G2, ENSG00000272853, DDX59, MIR4773-1, CLN5, CFAP46, TIGD1, LOC107984643, CNOT7, MARCHF3, SNORD25, GAS2, ENSG00000185168,
PRAM1, WFDC3, IGHV3-7, PDE7A, BBOX1, EPYC, PLCG1-AS1, TBXAS1, NDUFB7, AFF4-DT, AC019257.2, UQCC6, ENSG00000260608, RPL35, CLBA1, DESI1, AP000640.1, JMJD7, LRP12, SPNS2, TMEM59, PRF1, GET3, GPR132, AL162424.1,
EXOSC7, ATP2B4, RIC8B, AC006299.1, CARM1, BRD2, OGA, PHF3, DAPK3, LOC101927793, TARDBP, NDUFC2, AC135388.1, SND1, ARHGAP21, ARHGEF2, H2BC13, AC004946.2, CEP41, PGM5, AC073283.2, RNU6-354P, ABAT, WHRN, FAM120C,
MREG, PTGDR, ACBD4, ENSG00000255300, ZCWPW1, AK4, ARPP19, MAPK6, ENSG00000258648, RPL21P2, ENSG00000266995, LGALS1, TRGV7, TAF1B, ZNF594-DT, TUT1, C11orf68, MFAP5, TMEM14C, METTL5, ARHGEF12, CCDC88A, CYP20A1, LINC01623, ENSG00000280161,
ZBTB9, OSBP2, WAPL-DT, PDE6G, ORC5, MS4A4A, ENSG00000234647, AL158847.1, DCAF1, CERCAM, QPCTL, MAP1LC3B, AKAP19, FBXO9, TFEC, GPS2P2, CCNG1P1, MYO18B, CARF, KBTBD11-OT1, MBP, ENSG00000240216, LTV1P1, MON2, SNRNP70,
TUBA3FP, AC005332.4, RALGAPA1P1, ENSG00000230140, ATG14, SPNS3, SERINC3, FIS1, AC092354.1, SAYSD1, LMCD1, PDE6B, DCC, MB, PLA2G2C, C3orf62, EOGT, SLC38A2, SNU13, PBX4, ENSG00000258691, AC117498.1, ENSG00000281205, ENSG00000271573, FAR2,
GABPA, PLCB3, LEKR1, PNN, AP000785.1, RGS5, ORC6, EIF3F, ST6GALNAC4, ADO, RALA, AGTR1, OSGIN2, HCP5, MAPK8IP2, AHNAK, PRICKLE2-AS3, AC006538.3, WDR47, ENSG00000264772, ZNF185, ZNF384, BAZ1A-AS1, H1-9P, ENSG00000237530,
WDR48, NT5E, ATP1A1, COX4I1, PTPRG, AC010223.1, SNHG11, AC022726.1, AL355472.2, ENSG00000278050, NTM-AS3, PGCKA1, IGLV3-25, MIR142HG, EPB41L4A, ENSG00000267340, ZNF554, SKAP1, ENSG00000266933, ENSG00000272162, NKX1-2, RBKS, C10orf88B, HPSE, TRAF7,
ZPR1, LOC124904411, MRLN, TRMT5, ENSG00000231123, ZFP62, ADRB1, PKIG, ENSG00000211676, SACS, RRAS, GSPT1, SP8, ENSG00000272298, PKP4-AS1, LOC105376892, RPIA, RPL23AP21, AC006449.6, TRBV10-2, MRPS15, RSU1, TRBV6-1, MFAP4, ADD2,
NAALADL1, ENSG00000264340, TNRC6B, RACK1, ENSG00000226191, RBM22P7, NUP93, ENSG00000251489, DUSP13B, LINC02984, RNF44, CHCHD3, LINC02002, BRD1, TRMT10C, AC008115.1, SMG8, FBXW8, LINC01163, RPS15AP34, SNX29, BICD1-AS1, AL138760.1, IER5, TSKU-AS1,
RPL5P3, BATF3, TRIM62, WTIP, OPRD1, INTS6, CIZ1, IVL, PROM2, ENSG00000226396, HSPA13, CASP6, CLDN7, EPHB6, ENSG00000260247, CUL7, ENSG00000182109, ACTG1, ZC3HAV1, ZSWIM2, GGT1, PDE5A, ACTR3C, NOM1, ZNF875,
USP10, TSPEAR, SAMD10, ENSG00000202360, RN7SKP9, SETD5, HOXA5, FHAD1, ENSG00000259066, CDKL3, RFFL, GGNBP2, KCNJ5-AS1, OR2AE1, BIRC6, ENSG00000224647, TRMO, ADSS2, ARHGAP29, CCL4, RPAP2, ENSG00000256377, IFT54, ZNF490, MINPP1,
TEX38, ENSG00000268804, EFHD1, TRIP13, RPL7L1P8, ZNF749, CTTNBP2, ADARB2, TTLL1, TIMM22, ENSG00000263620, ENSG00000278643, PPIG, NPLOC4, ENSG00000177337, COQ4, DNAAF9, PARD3, HNRNPH1, SLC35G1, CLDND1-AS1, ATXN7L1, ACTR1B, ENSG00000258311, CSDE1,
MICB, CCDC148, IFITM1, USP1, FBXL19, NR2F2, USP27X-DT, ENSG00000258256, TRIM40, SHISA4, WNK3, PDE7B-AS1, ENSG00000180172, SCO1, ENSG00000253455, ERG, GPR3, RNF103, C10orf88, SH3BP4, NXPE4, ENSG00000233246, PTPRD-DT, ENSG00000272438, MSANTD2,
HDAC5, TRIM47, DNAJA1P4, MIR450A1, LOC101928881, ZNF30, HHIP-AS1, HM13-AS1, LOC105372165, AC020659.2, LINC02622, LINC02868, ENSG00000228801, KIF3B, SLC5A5, GPR20, ENSG00000237728, LPCAT4, LAMTOR3, RRN3, AP001109.1, LCA5, DARS2, ENSG00000255254, PNKD,
COA3, NSG2, PRRT1, SLC39A11, CERKL, PSMA4, CD46, PIAS1, TTC34, CDCP2, SEC62, WDR18, LRRC34, TIMM21, PXK, GPS1, LINC00574, NCBP2-AS1, ENSG00000229282, ENSG00000245322, LINC01606, NAA16, RPL21P91, CADPS2, GLS,
BAZ1A, KDM6B, PGBD5, SCAI, HDAC2, SLC17A5, SNRNP25, NOP9, C1D, RAP1A, BMS1P1, RNA5SP96, SPATC1L, DIS3L-AS1, HSD17B4, CIAO1, ENSG00000258285, LOC105370103, RNU4-75P, PLEK2, RMDN3, COL6A5, TP53BP1, ICAM1, ICAM4,
ATF2, TPH2, HIP1, BCAS3, LINC00240, CREB1, IQCH, LOC124902825, AC017104.1, SYNE3-AS1, LOC124904544, ATRAID, H2AC10P, RAB17, ANKRD20A5P, AC026202.3, KLF2-DT, CDH5, ENSG00000272721, YWHAB, ENSG00000196266, CORO6, PDK2, UNC5A, ATOSB,
COBLL1, SMIM13, PLEKHG4, AC022364.1, KRT10, ANKRD36C, SPATA4, SLC71A1, NPTX1, SELENOS, SFTPA2, RPS25, ING4, TRPM4, RGL2, JOSD2, ENSG00000258077, HELB, AC090957.1, ERICH3, LYVE1, FEM1B, PYCR2, DDX55, SLC39A14,
PON2, CPSF1, TBX2, IL6ST-DT, IPO8, OAZ3, ENSG00000267827, ENSG00000259595, PAWRP1, RBBP5, SLC20A2, AP001372.1, CCDC66, RFC2, GNE, KCNJ9, VAMP7, IGSF9B, ANKHD1-EIF4EBP3, FHDC1, ALKBH6, FAM133B, ENSG00000266202, ZNF136, LINC02454,
CNEP1R1, ADAP2, AC079305.3, ATOH8, AC026785.3, ENSG00000228236, APOBEC3A, SMUG1, MRPS12, RNU6-951P, ENSG00000281613, ENSG00000272663, AL022318.1, KCNC3, CRYBB2P1, RBBP4, Z99572.1, ENSG00000254929, IGHV5-78, STAU2-AS1, ENSG00000253549, PPHLN1, YWHAEP7, NUDT14, DIP2B,
ANKAR, ENSG00000273004, ULK2, AL158151.3, RPL13A, DDX39B-AS1, ENSG00000232963, UBE2D3, KASH5, RNF8, AL109614.1, ZFHX2, SLC2A9-AS1, KBTBD7, PTPRD, AMDHD2, SLC25A25, ELOA, STK25, AL132711.1, AC008883.1, MTERF1, MC4R, SVIL, ENSG00000253299,
ENSG00000224897, ENSG00000258638, ROBO4, ENSG00000254333, CDK17, PARG, MIR153-1, ENSG00000266155, RNF157, LOC729998, AC008572.1, ORAI3, NLN, ANKRD55, ZNF436, ENSG00000228432, MIR6821, KRTAP6-3, TMEM68, NUTM2B-AS1, GPRIN3, ARHGAP45, AIMP1, ARFIP1, TRAJ52,
ENSG00000280178, ENSG00000255236, LNX2, AC134772.1, MEFV, METTL25, SAFB, ENSG00000258476, CASC3, MAP4K5, RNU5F-1, AC068724.1, TMEM69, AC025370.1, EXOC5, ARHGAP4, SPAG5, TSR2, DHRS12, DEPTOR, AL160291.1, DAAM1, CARD10, RNA5SP362, RNA5SP89,
USP43, ENSG00000231770, CD86, DUBR, ZNF222, RNU7-136P, ENSG00000197943, MIR623, LINC01433, BIN1, CHTOP, FGF1, ENSG00000249996, SMAD1, TNS1, FGF9, ADCY3, ENSG00000258072, ENSG00000259685, CD24, GALNT3, KLF6, ENSG00000279620, SP100, MFF-DT,
ENSG00000224727, TMEM143, RPL14, INKA2, ADORA2A, Telomerase-vert, AC100835.1, ENSG00000124593, MEMO1P4, IP6K2, ITIH1, DCAF4, GNB1-DT, AC003101.2, LRRC8C-DT, ENSG00000260173, CAMK2N2, FECH, ENSG00000234207, UMAD1, AC004852.2, HERC6, RPUSD2, TSTD3, AGBL2,
CERS5, ENSG00000214593, ENSG00000260828, ATG3, MTCO3P12, SMIM35, CDK15, AOX1, STYX, FBXO5, MAPK3, ZNF592, SPC25, ENSG00000255144, ZFHX3-AS1, EIF4H, RNU1-77P, FAM181A-AS1, SCG3, AL135905.1, AKR1A1, ALDH5A1, CERS2, ENSG00000227710, AP000936.1,
ENSG00000264545, AGFG1, USH1G, TSTD1, ENSG00000232518, ENSG00000267395, PPM1K, USP33, ENSG00000230161, MVB12B, BCHE, ABCC5-AS1, LINC00639, ZMYM5, AC013565.3, TSNAX, ZNF608, ZCRB1, HK1, HCG25, SARDH, ZNF598, MCM7, SECISBP2, TINF2,
ENSG00000249741, BMS1P4-AGAP5, ENSG00000258689, C19orf53, SLC7A6, MROCKI, SALL2, SNX1, ILK, CIT, RNF115, KAT8, THUMPD1, ATP5F1E, AC007250.1, SNHG3, KCNJ2-AS1, BCL2, OXGR1, AC010542.4, CEACAM16-AS1, BDNF-AS, OR4C3, ENSG00000228098, SLC1A7,
ENSG00000236848, GRK3, GAS2L3, TTC7A, ZNF747-DT, SYT11, SLC2A5, ZNHIT1, CEP170, BMP4, CCL2, ROM1, ZNF684, ENSG00000236908, SMTN, MGME1, MIR1258, AC011471.2, POU2AF3, LARP6, TLCD1, IDO2, ERVW-1, STAT5A, WDR11,
KCNC4, MIR3939, FAM124A, TFB1M, PREX1, TMEM106C, ICA1, AMZ2, ENSG00000283619, SNAPC1, HNRNPA3P16, ENSG00000259522, TTC39B, AC091271.1, AC087289.2, RN7SL68P, DHCR7-DT, NPAS2, RNF145, LINC02987, EHBP1, GALNT7-DT, CCNL2, RPL23AP39, EOLA2-DT,
FZD2, C1RL-AS1, SMARCAD1, WFDC21P, KIF3A, NRARP, ENSG00000220446, DGAT1, TTC14-DT, SYDE2, DOCK2, SH3GLB1, ENSG00000277826, PDIA3, ZFP14, LOC100506937, H3P41, STEAP1B-AS1, SRSF2, ENSG00000253924, SUN2, PLXDC2, DHFR, G0S2, HERC3,
ENSG00000225398, SNHG17, ENSG00000254119, MRPL53, PPP2R5B, FAM53A, AC048341.2, PRMT2IP, RUNDC3A, HDAC8, OSBPL6, TEF, ENSG00000257303, INTS6-AS1, LINC00847, ENSG00000242337, ENSG00000231764, EIF2AK2, TXNRD1-AS1, SUGT1P4-STRA6LP-CCDC180, FLOT2, MISFA, CDK14, ENSG00000255760, LCOR,
LINC02652, RAB35, ENSG00000259826, TNNI2, RHOXF1-AS1, BMPR2, RAPGEF2, TPCN2, ENSG00000256500, EML3, TOX2, AC092336.1, ENSG00000236591, MORF4L2, GDF15, KLHL25, PNO1, FPGT, PITX2, APC2, GFER, GLUD1P2, CRTC3, SKOR1-AS1, HAS3,
ENSG00000255121, SIRT6, VPS13B, LOC124904585, SSTR5-AS1, ZNF329, LOC100420569, AC022034.4, PKD1L2, SLC2A13, MPLKIP, DYNLT3, DUSP7, ENSG00000217488, TMEM141, DCBLD2, SLC35F5, LDLR, HAUS5-DT, PLBD1-AS1, ENSG00000279362, EMC4, JAKMIP2-AS1, FAM47E, AC021534.1,
AC106785.2, CIPC, INSL4, METTL2A, SMIM26, S100A11, PJA2, TBC1D12, ZSCAN9, WASHC2FP, WSB2, BACC1, CDH13-AS2, HELZ, AQP5, MIR635, FBXL16, ENSG00000274430, CSRP1-AS1, AIFM3, PRMT6, MIR17HG, METTL21AP1, POLDIP2, ENSG00000279322,
UBE2Z, LINC01348, DCTN4, RNF213-AS1, ENSG00000251298, LOC124904802, AC009088.3, IFT46, NPM1, AC133919.1, METTL4, USP45, LINC01607, ENSG00000279040, PACRG-AS1, GNA13, DECR1, LILRB4, DOCK8, RELT, ENSG00000282836, FGF12-AS2, PPRC1, PKN1, CAB39L,
NEIL2, IL21R, CLPX, ITGA4, ENSG00000269019, SH2D3C, UBE2L5, NBPF11, ENSG00000258503, RNU11, YARS1, ALDH1B1, EGR1, TMEM130, HHEX, RALYL, AL731577.2, C10orf90, PCYT1A, ENSG00000269303, ABI1, ENSG00000274397, THAP4, ENTR1, HSPB1,
GRAMD1C, CLNK, ZNF467, ENSG00000230313, PPARD, PCDHGB5, GYG2, MDP1, ENSG00000268364, CEP57L1, NRSN2-AS1, REN, MGAM, PLCG1, LOC105372480, MILIP, ZNF335, CRABP1, RPS4XP16, KRABD2, LSM8, ENSG00000213711, TMT1A, PI4KA, POLR2J,
CTTN, TUBA1C, CSPP1, CEBPG, CENPO, CUX2, RESF1, SAMTOR, TMEM74B, AL353708.3, DHX15, MRPS23, SUSD1, EPHA3, JRK, PREPL, CYP4F3, ANO1, GTF2A2, ZNF239, ENSG00000237054, MPPED2, ENSG00000268849, CLDN16, AC091544.7,
NAV2, LOXL3, LINC02863, PMS1, RUFY2, LOC101927687, ERCC6L2-AS1, ARHGDIA, MARVELD1, PTPRC, PITRM1, RNF146, TRAF3, RASA3, ADAMTSL3, SEC23A, OSBPL9, ENSG00000219329, SMARCC2, RALGPS1, TRAM2, PAQR9-AS1, SRRM1, CLDN22, RGS22,
ENSG00000255145, AL356441.1, GPATCH2L, ZNF232, AC120498.9, RNA5SP40, PTPN2, ENSG00000258380, ENSG00000279691, BNC2, QRICH1, RN7SL774P, IFI27L1, SIM2, ADIRF, MPND, PDS5A, ENSG00000228825, AL356019.1, ABCC10, PDCD6, MRPL57P3, TBC1D32, DKK2, ABL2,
ENSG00000268784, SBF1P1, DBR1, ZNF548, ZNF383, PPIAP68, ENSG00000176289, TTC28, IGLC1, FAM222A-AS1

Factor: RUNX2 (RUNX family transcription factor 2)
